Gene list: vcan
Species: Homo sapiens
Database: Harmonizome dataset GeneRIF Biological Term Annotations
Description: versican. This gene is a member of the aggrecan/versican proteoglycan family. The protein encoded is a large chondroitin sulfate proteoglycan and is a major component of the extracellular matrix. This protein is involved in cell adhesion, proliferation, proliferation, migration and angiogenesis and plays a central role in tissue morphogenesis and maintenance. Mutations in this gene are the cause of Wagner syndrome type 1. Multiple transcript variants encoding different isoforms have been found for this gene. [provided by RefSeq, Aug 2009] (NCBI Entrez Gene Database, 1462)
Set type: biological term
Association: gene-biological term associations from literature-supported statements describing functions of genes
Measurement: association by literature curation

Genes (5):
- VCAN (versican)
- POSTN (periostin)
- COL1A1 (collagen type I alpha 1 chain)
- FN1 (fibronectin 1)
- COL2A1 (collagen type II alpha 1 chain)
